Organism: Homo sapiens
Source: miEAA, miRPathDB Reactome mature

microRNAs (11):
- hsa-miR-148a-3p
- hsa-miR-194-5p
- hsa-miR-200a-3p
- hsa-miR-200b-3p
- hsa-miR-200c-3p
- hsa-miR-23a-3p
- hsa-miR-29b-1-5p
- hsa-miR-323a-3p
- hsa-miR-429
- hsa-miR-590-5p
- hsa-miR-92a-1-5p

microRNA set: Interleukin-37 signaling
